Organism: Mus musculus
Source: MSigDB 2026.2.Mm, Mammalian Phenotype Ontology

Members (130):
Foxg1, Omp, Rdh10, Shank3, Calhm1, Lgals1, Plcb2, Nav2, Aqp3, Gnat3, H2bc21, Npc1, Atp6v1b1, Pten, Otx2, Nlgn3, Rgs21, Adnp, Marveld2, Mkks, Csf1r, Trpv1, Carns1, Adcy3, Itgb4,
Pink1, Olfm1, Ebf2, Snca, Bbs1, Dlx5, Taar5, Pkd2l1, Slc6a1, Fzd2, Fancl, Pou2af2, Hesx1, Cetn2, Gnal, Gli3, Mettl3, Insm1, Cd36, Atf5, Cckar, Scn7a, Ffar1, Pebp1, Pax6,
Taar4, Casp3, Gucy2d, Npy2r, Chl1, Ascl1, Entpd2, Cnr1, Ffar4, Pde1c, Gsx2, Casp9, Wnt10a, Chd7, Ptprs, Or8a1b, Cnga3, Cntnap2, Rora, Zeb1, Prune2, Magel2, Tas1r1, Gsc, Adh7,
Itpr3, Gfy, Nxnl2, Cnga2, Grk3, Ptch1, Six1, Slc24a4, Tert, Atp6v0a4, Tas1r2, Ngfr, Apoe, Gdf11, Chrna7, Id2, E2f4, Gjb4, Pou2f3, Dkk1, Bbs2, Six3, Calhm3, Ncam2, Gabrr1,
Zfp423, Scn9a, Trp63, Cnga4, Cep290, Tas2r105, Fezf1, Or2b4, Htt, Ttc8, Ano2, Hes1, Dst, Trpa1, Hhex, Tas1r3, Sox2, Tmc4, Wdr11, Bbs4, Fst, Trpm5, Csk, Ubr3, B3gnt2,
Npy1r, Slc18a2, Arb2a, Fyn, Bdnf

Set: MP_TASTE_OLFACTION_PHENOTYPE
the observable morphological and physiological characteristics of the organs involved in and perception of taste and smell in a mammalian organism that are manifested through development and lifespan
Exact source: MP:0005394
